# interleukin-33-mediated signaling pathway

Organism: Homo sapiens
Source: Harmonizome dataset GO Biological Process Annotations 2025
Set type: biological process
Association: gene-biological process associations from curated gene annotations
Measurement: association by literature curation

A series of molecular signals initiated by the binding of interleukin-33 to a receptor on the surface of a cell, and ending with regulation of a downstream cellular process, e.g. transcription. (Gene Ontology, GO_0038172)

Genes (8):
TRAF6, IL1RAP, MYD88, IL33, IRAK4, IRAK1, MAP3K7, IL33R

Link: http://amigo.geneontology.org/amigo/term/GO:0038172
